Organism: Homo sapiens
Source: Probes & Drugs

Targets (10):
- MAPT (microtubule associated protein tau): biochemical pActivity 6.9
- NFKB1 (nuclear factor kappa B subunit 1): biochemical pActivity 6.1
- KMT2A (lysine methyltransferase 2A): biochemical pActivity 4.4
- ALB (albumin): biochemical pActivity 4.36
- LMNA (lamin A/C): biochemical pActivity 7.0
- CXCR4 (C-X-C motif chemokine receptor 4): cellular pActivity 7.06
- MAPK1 (mitogen-activated protein kinase 1): biochemical pActivity 4.6
- GAG-POL: inhibitor
- MEN1 (menin 1): biochemical pActivity 4.4
- ERVW-4 (endogenous retrovirus group W member 4): inhibitor; biochemical pActivity 7.29; cellular pActivity 7.51; drug target

Compound: ZALCITABINE
